diabetes mellitus, type 2
Homo sapiens, Harmonizome dataset GAD Gene-Disease Associations

Set type: disease
Association: gene-disease associations curated from genetic association studies
Measurement: genetic association by data aggregation from genome-wide association and other genetic association studies

Genes (129):
ABCA4, ABCC8, ACE, ACHE, ACP7, ADD1, ADH1B, ADIPOQ, ADRB3, AGT, AGTR1, ALDH2, ANK1, AP3S2, APOA5, APOE, ARAP1, ARHGAP26, ATP5PO, ATP8A1, CALM2, CDKAL1, CMIP, CNBD1, CORO1C,
CPT1B, CR2, CRTAC1, DDOST, DUSP12, FFAR1, FGGY, FTO, G6PC2, GAS2, GCK, GLIS3, GNB3, HDAC9, HHEX, HIGD1C, HIPK2, HK1, HMG20A, HNF1A, HNF1B, HNF4A, HP, IGF1, IGF2BP2,
IGFBP1, IL18, IL6, INSR, JAZF1, KCNJ11, KCNK16, KCNK17, KCNQ1, LEP, LEPR, LPIN1, LPIN2, MADD, MAEA, MAP3K13, MARCHF1, MAST4, MTHFR, NAMPT, NFKB1, NOS1AP, NOTCH2, NRG1, OASL,
PALM2AKAP2, PCNX2, PCSK1, PCSK2, PDZRN3, PEPD, PEX5L, PINK1, PLB1, PLS1, PPARG, PPARGC1A, PRC1, PRKCA, PTPRD, PTPRG, PTPRM, RBMS1, RETN, RTL1, RUNX2, SDHAF4, SETBP1, SGSM2, SH3BP4,
SLC13A1, SLC22A1, SLC25A27, SLC2A2, SLC30A8, SLCO1B1, SNHG28, SNX7, SORCS2, SRR, ST6GAL1, SVIP, SYK, SYNE1, TCERG1L, TCF7L2, THADA, TMEM108, TNF, TP53INP1, TPK1, TYK2, UCP1, UCP2, UCP3,
VPS26A, VSIG10, WFS1, ZFAND3
